# metal ion transmembrane transporter activity

Organism: Mus musculus
Source: miEAA, miRPathDB GO Molecular function mature

microRNAs (10):
- mmu-miR-1b-3p
- mmu-miR-471-3p
- mmu-miR-323-3p
- mmu-miR-669g
- mmu-miR-3097-5p
- mmu-miR-3470b
- mmu-miR-412-3p
- mmu-miR-151-5p
- mmu-miR-1983
- mmu-miR-488-3p
